microRNA set: CUGGGGU
Species: Homo sapiens
Database: miEAA, miRBase Seed family mature

microRNAs (1):
hsa-miR-7155-5p
